Organism: Homo sapiens
Source: Rat Genome Database disease ontology annotations
Evidence codes: EXP inferred from experiment; IAGP association of genotype and phenotype; IEP expression pattern; TAS traceable author statement

Genes annotated directly (9):
- ALK (ALK receptor tyrosine kinase): EXP from CTD PMID:16151469; TAS PMID:15659732
- HSP90AA1 (heat shock protein 90 alpha family class A member 1): EXP from CTD PMID:17157164
- IRF4 (interferon regulatory factor 4): IAGP PMID:18987657
- JUNB (JunB proto-oncogene, AP-1 transcription factor subunit): IEP PMID:12145210
- NPM1 (nucleophosmin 1): TAS PMID:15659732
- RELA (RELA proto-oncogene, NF-kB subunit): EXP from CTD PMID:17261581
- STAT3 (signal transducer and activator of transcription 3): EXP from CTD PMID:22155737
- TNFRSF8 (TNF receptor superfamily member 8): EXP from CTD PMID:10908157
- TWIST1 (twist family bHLH transcription factor 1): EXP from CTD PMID:22155737

Disease: anaplastic large cell lymphoma
A non-Hodgkin lymphoma involving aberrant T-cells.
Identifier: DOID:0050744
Synonyms: anaplastic large-cell lymphomas; CD30+ Anaplastic Large Cell Lymphoma; CD30 Positive Anaplastic Large Cell Lymphoma; Ki 1 Lymphoma; Ki-1 Lymphomas; Lymphoma, Large-Cell, Ki-1
Parent terms: is a T-cell non-Hodgkin lymphoma
